Set: Pituitary hormone deficiency combined 2
Species: Homo sapiens
Database: Enrichr library Rare Diseases AutoRIF ARCHS4 Predictions
Set type: genes associated with a disease
Resource: https://amp.pharm.mssm.edu/geneshot/

Genes (200):
PCK2, H6PD, ACSM2B, AGXT2, ORMDL3, APOH, UGT2B10, SLC22A1, AMBP, ITIH3, F5, ORM1, AADAC, CYP2C8, APOC3, GJB1, GRINA, ZSWIM8, HGD, FURIN, CHMP4B, SLC39A14, RP4-608O15.3, SLC28A1, UGT2B7,
UGT2B15, PLG, SBNO2, ADH1B, FGL1, UPF1, TMEM259, C9, F2, SLC38A3, FGA, CYP2C18, SBF1, F13B, AFM, ADH1C, MAPKAPK2, ACOT12, LDHD, MAOB, F7, UGT2B4, FMO3, ARHGEF10L, TMPRSS6,
SLCO1B1, MTARC2, SERPING1, RARRES2, ANG, ARG1, TMT1A, HAO1, CFHR5, C8A, C2, HGFAC, ACSL1, CPB2, GNMT, EPHX1, TAOK2, SULT2A1, RBP4, CYP4A22, ITIH4, NR1I2, SERPIND1, SERPINA4, SLC25A47,
PON1, NAT2, SLC10A1, C4A, ASGR2, INHBC, MLXIPL, SUPT6H, TDO2, AGXT, TMEM63B, SERPINC1, RXRA, ABCB4, RGN, TAT, PLGLB2, UGT1A4, HRG, MINK1, DPYS, HABP2, HPD, C3P1, CFHR2,
C6, ALB, F11, PROC, CYP2D6, CYP8B1, ORM2, C4BPA, A1CF, ABCG8, HSD17B6, SAA4, NR1H4, TMEM176A, VTN, MASP2, FBRS, KNG1, FOXO4, MOGS, SEC16B, OGFR, SELENOP, UGT1A9, BHMT2,
PBX2, GLYCTK, GLYAT, CFB, BAAT, CYP4A11, MTND4P20, F12, MAT1A, BHMT, HAO2, DIO1, RP5-966M1.6, TF, MST1, PRODH2, CYP2A6, CES1, CERS2, EHHADH, APCS, CFHR4, FGB, APOC4-APOC2, ALDH4A1,
APOC1, HP, GYS2, ANGPTL3, SERPINA1, PAH, ARHGEF11, APOF, HPR, C4B, NUCB1, CYP2E1, HPX, AKR1C4, SLC2A2, PPP6R2, C8B, UROC1, PC, RBP5, SERPINF2, GBP7, C1RL, GLYATL1, AOX1,
CYP4F2, FCN2, ACSM5, MBL2, OTC, ADH4, HPN, F9, APOA5, NAGLU, NOP9, ITIH1, SLC22A7, CLUH, CFHR3, ADH1A, CYP2C9, C3, APOC2, FTCD, SERPINA11, POR, ADH6, GATM, ACSM2A
